Transcription factor: ZNF524 (zinc finger protein 524)
Species: Homo sapiens
Database: ChEA3 tissue library, endocrine glands
Content: genes co-expressed with the factor in samples of this tissue

Co-expressed genes (300):
AGTRAP, NFKBIL1, GPR108, UCK1, ABHD14B, SART1, AGPAT2, NR1H2, COXFA4L2, SIGIRR, FAM167B, SYCE1L, CCDC106, DLX3, TMEM141, AIP, SSBP4, LMF1, RASD2, EFEMP2, ENTPD2, TMEM25, CA7, COX4I2, C9orf50,
AC012314.1, AC012314.2, AC012314.3, AC012314.4, AC012314.5, AC012314.6, B3GALT6, TNFSF12, LSR, BACC1, TIMP1, DAPL1, RSPO4, UBE2QL1, CD164L2, DYNC2I2, IGFBP6, UNC93B1, NHERF2, F8A1, ECI1, ZNF865, PLAAT3, CPTP, DDAH2,
LCN6, HCN4, RAB11B, RAMP2, NAALADL1, CXCL17, TCN2, PPDPF, CFAP298, STXBP2, RAB25, SOX18, TRIR, S100A5, S100A1, TNFSF12-TNFSF13, CTXN1, CHI3L2, CYGB, ZNF428, NINJ1, REN, TSSC4, PDLIM4, ASMTL,
RP11-848P1.7, UBXN1, GARIN5A, FAM89B, MACROD1, GIPC3, ZBTB42, CRTC1, IGSF8, FN3KRP, CRIP2, RP11-302F12.1, MAF1, C1QTNF5, GGT1, RNPEPL1, MXRA8, AP1M2, BLVRA, CCDC85B, OR7E28P, VAMP8, IRX2-DT, PRKCSH, XKR8,
CFAP36, UCP2, FKBP8, ERP27, MGMT, LHPP, GNB2, GGCT, SUSD2, CCL17, CHMP6, TSEN34, DNASE2, CAPNS1, NENF, ZER1, ZNF575, SDF4, GJB3, SCYL1, LPAR5, HYAL2, CAMSAP3, PALM, RFXANK,
ABHD16B, INPP5K, BORCS6, PHETA1, CLDN3, TSTD1, PSMC1P5, PCGF2, PWWP2B, PARL, DNAJB2, SSNA1, ABHD12, NUDT8, PRKAR1B, VPS16, CLIP3, THAP7, HNRNPUL2, CORO1B, COMTD1, INO80B-WBP1, PPEF1, S100A13, CITED1,
IGFALS, PPP1R11, INHBB, RPS4X, PPP1R7, MAP3K11, PPP1CA, PRPF6, CRYGN, CCDC74A, TMPRSS6, CENPB, MZT2B, EIF4EBP3, CHPF, ABHD8, ZFPM1, LAD1, PSMB8, AGAP3, MED29, LOC401913, SSH3, PLEKHA4, PYCARD,
CYBA, TADA3, RNF224, GIT1, PGAP3, SLC67A1, FLOT1, ERFE, FLOT2, FOXP4, MTND4LP1, PIP5K1C, RALY, SORBS3, DRAP1, NAGLU, REXO4, TMT1B, SMIM29, KDELR1, SLC22A17, SPRYD3, TLE5, GHDC, STUB1,
DNAJC30, ZNF580, ZNF768, ZNF579, AC072052.7, YIPF2, UBQLNL, PYM1, PFDN6, BCL7C, ORMDL3, TNFSF13, TRBV7-1, PTDSS2, S100A6, ROM1, UBXN6, CDIPT, KDF1, THEM6, SCRN2, EIF3I, EML3, NCSTN, CTBP1,
XAB2, CTC-559E9.12, ELFN1, OGFR, XXCOS-LUCA11.5, CDC42EP5, FUCA1, TPPP3, SEMA3F, TSPO, OBP2B, RNF113A, ARL6IP4, USF2, PPARD, RAB34, GGT5, PRSS8, PGLS, RAMP3, NOXA1, SYCE3, P3H3, TMEM39B, SIPA1,
OR51E1, NUDT14, TOP1MT, DUS1L, RPL29, EVA1B, CCHCR1, GUCY2D, CD63, GPS1, CLDN9, CITED4, CALHM2, EN1, HIRIP3, CAPN1, CLDN2, CCL25, PLEKHN1, RNF187, AC090505.5, LCN8, DAP, DMP1, NOL3,
BTBD6, LGALS3, AGPAT1, SLC35C1, SIRT6, LTBP3, LDOC1, DYNLRB2, SERPING1, NR2F6, TMEM125, FBXL16, NRGN, ZNF205, MFSD6L, RETREG2, PPP1R1B, IRF2BP1, CDK9, C1QL1, RPL36AP45, TNFRSF1A, RP11-216L13.16, SLC38A10, TNFRSF8
